GO term: sulfide:quinone oxidoreductase activity
Species: Macaca mulatta
Database: Gene Ontology annotations
Description: Catalysis of the reaction: H2S (hydrogen sulfide) + a quinone = S0 (sulfane sulfur) + a hydroquinone.
Identifier: GO:0070224
Synonyms: sulfide-quinone reductase activity; sulphide:quinone oxidoreductase activity
Parent terms: is a oxidoreductase activity, acting on a sulfur group of donors, quinone or similar compound as acceptor
Aspect: molecular function
Evidence codes: IBA biological aspect of ancestor; IEA electronic annotation

Genes annotated directly (1):
- SQOR (sulfide quinone oxidoreductase): enables, IBA; IEA
